ETS2 (ETS proto-oncogene 2, transcription factor)
Homo sapiens, ChEA3, ARCHS4 co-expression library

Content: the 300 genes whose expression follows the factor's most closely across public RNA-seq samples

Co-expressed genes (300):
FOSL2, GNA15, SOCS3, MYO15B, CSRNP1, KLF5, PLAUR, PIM3, MACROH2A1, MCL1, PFKFB3, CEBPB, LGALS9, SERPINB1, CREG1, RNF19B, CD83, IL1B, ANPEP, BCL3, FCGRT, IL13RA1, CXCL16, ZC3H12A, IFNGR2,
PLEK, CHMP4B, SRC, MAP2K3, AHR, KCNQ1, CPT1A, SLC12A7, IRAK2, ICAM1, ACSL5, IRAK3, ACADVL, TRIB1, BACH1, C1QC, MISP, TMBIM1, PTGS2, MGAT1, ITPRIP, MAFK, HLA-DRB1, TICAM1, DNM2,
SBNO2, C3, TNIP1, ST14, B3GNT5, AIF1, THBD, ADAMDEC1, STAT6, MUC13, TLR2, ELF4, PNRC1, NFKBIZ, ITPKC, SPSB1, LGALS4, MYH14, TRAPPC10, SELENOP, CD68, HBEGF, NAPRT, ALS2CL, ANXA11,
TNFSF13, PPIF, CDX1, OLR1, AMPD3, METRNL, EPS8L3, TNFRSF1A, TSPAN8, SLCO2B1, SYK, GAK, ACSL1, MYO9B, NLRP3, TRPM2, ESRRA, MINK1, MAPKAPK2, NR1I2, RAB20, PER1, CLCA1, TRIM25, ENGASE,
SGK1, LCP2, BHLHE40, INF2, KLF6, HLX, GRAMD4, C1QA, CES2, KLF4, KHNYN, ABCC1, MEF2D, GPA33, EMILIN2, CD74, FUT3, PLCB3, ELF3, CD86, CSF1R, HNF4A, SIRPA, JUP, CEBPD,
RHOB, IER3, PDXK, MOGAT2, ATF3, CDH17, ZBTB7B, SDCBP2, MAN2B1, PPP1R15A, GPR84, PLA2G2A, B3GNT3, GRN, KLF13, LYN, EHBP1L1, SPHK1, NFKB2, LHFPL2, SH3TC1, IL1RN, RAPGEF1, GUCY2C, SQOR,
DENND3, CD302, C1QB, TFEC, MGAT4B, A2M, RUNX1, KRT20, MYO18A, STX11, TMEM259, C2, TRIM15, IL1A, GK, CTSH, MYO1A, RBM47, SLC39A5, PLEKHM2, ATP8B4, NBL1, TREM1, RIN3, EPS8L2,
CDHR5, RRBP1, PRSS8, CLDN7, NRROS, DYRK1A, C3AR1, STAT3, PKP3, NUCB1, LAMP1, TTC7A, IL4R, LAPTM5, UBA7, SLC15A3, LPCAT2, VNN1, PTPRE, HLA-DMA, SUMO2, PPARD, CTSZ, USP12, MAFB,
NFKBIA, RELT, ARHGEF2, PLXNB2, PRR15L, TAMALIN, CDHR2, CDC42EP5, AGPAT3, MVP, TBXAS1, ATP13A3, MAP3K8, SNX9, MST1R, POF1B, SERPING1, FBRS, LILRB4, ST6GALNAC1, EPAS1, SDC4, F11R, CD93, UNC93B1,
ATP1A1, IL1R1, TOR4A, TGOLN2, FAM3D, CYFIP1, TYMP, IL6R, SDF4, HLA-DRB4, AP5B1, PARVG, ALDOB, FOSB, TJP2, CCL3, LMO2, CAPN1, ZFP36, CCR1, CXCL8, RELB, MAP3K11, MAFG, STAB1,
NAMPT, IFFO2, ARHGAP27, PHGR1, KDM6B, C1RL, RAB5C, HLA-DPA1, CREB3L3, BTNL3, TBC1D2B, CFB, MS4A7, GMDS, RNF130, ARAP1, TNFRSF1B, DOT1L, PCK1, NINJ1, SH2B3, ARHGEF5, SPINT1, H6PD, VDR,
PLCB2, MALL, MYO1D, VSIG4, HCAR2, OGFR, CCL3L3, SPINK4, STAT5A, SERPINB8, ARHGEF10L, CXCL2, C5AR1, EFHD2, CD14, PPTC7, MYADM, B4GALT5, PFKL, TRIM29, GPX1, CSNK1D, FURIN, CAST, OSM
